GO term: protein localization to mitochondrion
Species: Dictyostelium discoideum
Database: Gene Ontology annotations
Description: A process in which a protein is transported to, or maintained in, a location within the mitochondrion.
Identifier: GO:0070585
Synonyms: protein localisation in mitochondrion; protein localization in mitochondrion
Parent terms: is a protein localization to organelle
Child terms with annotated genes: protein import into mitochondrial matrix (11); protein insertion into mitochondrial membrane (8)
Aspect: biological process
Evidence codes: IBA biological aspect of ancestor; IDA direct assay; ISS sequence or structural similarity

Genes annotated directly (6):
- DDB_G0276169 (AAA ATPase domain-containing protein): acts upstream of or within, ISS
- DDB_G0281861 (hypothetical protein): involved in, IBA
- DDB_G0283049 (hypothetical protein): involved in, IBA
- DDB_G0290997 (peptidase M16 family protein): involved in, IBA
- mppA (mitochondrial processing peptidase alpha subunit): involved in, IDA PMID:20019080; IBA
- mppB (mitochondrial processing peptidase beta subunit): acts upstream of or within, ISS PMID:18603769 | involved in, IBA

Further genes annotated to more specific terms (18):
- bcs1lA (mitochondrial ATPase)
- bcs1lB (mitochondrial ATPase)
- DDB_G0270196 (NIF domain-containing protein)
- DDB_G0275389 (hypothetical protein)
- DDB_G0283573 (hypothetical protein)
- DDB_G0286541 (hypothetical protein)
- DDB_G0286765 (AAA ATPase domain-containing protein)
- DDB_G0291892 (hypothetical protein)
- DDB_G0292818 (Zim17-type zinc finger-containing protein)
- dnajc19 (mitochondrial import inner membrane translocase subunit 14)
- grpE (molecular chaperone)
- oxaA (hypothetical protein)
- oxaB (hypothetical protein)
- romo1 (reactive oxygen species modulator)
- timm16 (mitochondrial import inner membrane translocase subunit 16)
- timm17 (mitochondrial import inner membrane translocase subunit 17)
- tom40 (mitochondrial porin)
- tom7 (translocase of outer mitochondrial membrane)
